Organism: Pseudomonas aeruginosa PAO1
Source: Gene Ontology annotations
Aspect: molecular function
Evidence codes: IBA biological aspect of ancestor; IEA electronic annotation

Genes annotated directly (1):
- folD (bifunctional 5,10-methylene-tetrahydrofolate dehydrogenase/ 5,10-methylene-tetrahydrofolate cyclohydrolase): enables, IEA; IBA

GO term: methylenetetrahydrofolate dehydrogenase (NADP+) activity
Catalysis of the reaction: (6R)-5,10-methylene-5,6,7,8-tetrahydrofolate + NADP+ = (6R)-5,10-methenyltetrahydrofolate + NADPH.
Identifier: GO:0004488
Parent terms: is a oxidoreductase activity, acting on the CH-NH group of donors, NAD or NADP as acceptor
